Organism: Rattus norvegicus
Source: Gene Ontology annotations
Aspect: biological process
Evidence codes: IBA biological aspect of ancestor; IDA direct assay; IEA electronic annotation; IGI genetic interaction; IMP mutant phenotype; ISO sequence orthology; ISS sequence or structural similarity

Genes annotated directly (21):
- Aqp4 (aquaporin 4): involved in, IMP PMID:22449442
- Bpi (bactericidal/permeability-increasing protein): involved in, IBA; ISO
- C5ar2 (complement C5a receptor 2): involved in, ISS; ISO
- Cd200 (Cd200 molecule): involved in, IGI with Cd200r1 (part of negative regulation of inflammatory response to antigenic stimulus; occurs in peritoneal macrophage) PMID:18164423
- Cd200r1 (CD200 receptor 1): involved in, IGI with UniProtKB:P04218 (part of negative regulation of inflammatory response to antigenic stimulus; occurs in peritoneal macrophage) PMID:18164423
- Csk (C-terminal Src kinase): involved in, IDA PMID:10411542
- H19 (H19 imprinted maternally expressed transcript): involved in, IMP PMID:27796346
- Klf2 (KLF transcription factor 2): involved in, IMP PMID:19192484
- Mir125a (microRNA 125a): involved in, IDA PMID:29700287
- Mir132 (microRNA 132): involved in, IGI with RNAcentral:URS0000028BB8_10116 (part of negative regulation of cellular response to oxidative stress) PMID:29207094; IGI with RNAcentral:URS00006054DA_10116 (part of negative regulation of cellular response to oxidative stress) PMID:29207094
- Mir140 (microRNA 140): acts upstream of, ISO | involved in, IMP PMID:31376096; IMP PMID:32519270
- Mir146a (microRNA 146a): acts upstream of, ISO | involved in, ISO
- Mir154 (microRNA 154): involved in, IMP PMID:31746418
- Mir181c (microRNA 181c): acts upstream of, IDA (occurs in colon) PMID:31172560
- Mir26a1 (microRNA 26a-1): acts upstream of, ISO | involved in, ISO
- Mir494 (microRNA 494): involved in, IDA PMID:30783439
- Ptger2 (prostaglandin E receptor 2): involved in, IDA PMID:11207665
- Ptger4 (prostaglandin E receptor 4): involved in, IDA PMID:11207665
- Syt11 (synaptotagmin 11): involved in, ISS; ISO
- Tnfrsf1a (TNF receptor superfamily member 1A): involved in, IDA PMID:20501675
- Zc3h12a (zinc finger CCCH type containing 12A): acts upstream of, ISO | involved in, ISS; IEA; ISO

Genes annotated directly: involved in, IEA; ISO (8):
Nlrc3, Il27ra, Irak3, Elf4, Tnfaip3, Gba1, Slamf1, Tnf

Genes annotated directly: involved in, ISO (25):
Mir206, Lilrb4, C1qtnf3, Tlr4, Mir365b, Ptpn22, Foxj1, Mir181a2, Mir98, Nr1h4, Arrb2, Orm1, Cd84, Sirpa, Nckap1l, Cd24, Socs5, Mir217, Ptpn6, Mir181a-1, Nlrp12, Arrb1, Selenos, Havcr2, Nmb

Genes annotated directly: acts upstream of or within, ISO (10):
Bank1 Chrna7 Flt3 Foxp3 Hgf Il36rn Inpp5d Nlrx1 Prg4 Rabgef1

Genes annotated directly: involved in, ISS; IEA; ISO (5):
Ghsr, Gas6, Ghrl, Il10, Nmbr

Genes annotated directly: acts upstream of, ISO (8):
- Mir19a (microRNA 19a)
- Mir101a (microRNA 101a)
- Mir101-2 (microRNA 101-2)
- Mir19b2 (microRNA 19b-2)
- Mir708 (microRNA 708)
- Mir105 (microRNA 105)
- Mir19b1 (microRNA 19b-1)
- Mir204 (microRNA 204)

GO term: negative regulation of interleukin-6 production
Any process that stops, prevents, or reduces the frequency, rate, or extent of interleukin-6 production.
Identifier: GO:0032715
Synonyms: down regulation of interleukin-6 production; down-regulation of interleukin-6 production; downregulation of interleukin-6 production; negative regulation of IL-6 production
Parent terms: is a negative regulation of cytokine production; is a regulation of interleukin-6 production
Regulates: negatively regulates interleukin-6 production
